Gene set: SLC23A2
Species: Homo sapiens
Database: Harmonizome dataset Pathway Commons Protein-Protein Interactions
Description: solute carrier family 23 (ascorbic acid transporter), member 2. The absorption of vitamin C into the body and its distribution to organs requires two sodium-dependent vitamin C transporters. This gene encodes one of the two required transporters and the encoded protein accounts for tissue-specific uptake of vitamin C. Previously, this gene had an official symbol of SLC23A1. [provided by RefSeq, Jul 2008] (NCBI Entrez Gene Database, 9962)
Link: http://www.ncbi.nlm.nih.gov/gene/9962
Set type: interacting protein
Association: protein-protein associations from low-throughput or high-throughput protein-protein interaction data
Measurement: association by data aggregation

Genes (16):
- ACTN2 (actinin alpha 2)
- AGPAT2 (1-acylglycerol-3-phosphate O-acyltransferase 2)
- AKAP9 (A-kinase anchoring protein 9)
- CAMK2A (calcium/calmodulin dependent protein kinase II alpha)
- CAMK2B (calcium/calmodulin dependent protein kinase II beta)
- CAMK2D (calcium/calmodulin dependent protein kinase II delta)
- CAMK2G (calcium/calmodulin dependent protein kinase II gamma)
- DLG4 (discs large MAGUK scaffold protein 4)
- GRIN1 (glutamate ionotropic receptor NMDA type subunit 1)
- GRIN2A (glutamate ionotropic receptor NMDA type subunit 2A)
- GRIN2B (glutamate ionotropic receptor NMDA type subunit 2B)
- GRIN2C (glutamate ionotropic receptor NMDA type subunit 2C)
- GRIN2D (glutamate ionotropic receptor NMDA type subunit 2D)
- NEDD4 (NEDD4 E3 ubiquitin protein ligase)
- NEFL (neurofilament light chain)
- UBC (ubiquitin C)
